Transcription factor: Irf7 (interferon regulatory factor 7)
Species: Mus musculus
Database: TFLink, small-scale evidence

Targets (6):
- H4c14 (H4 clustered histone 14): inferred by curator [TRRUST]; PMID 29087512, 11278666
- Ifna1 (interferon alpha 1): inferred by curator [TRRUST]; PMID 29087512, 11162841
- Ifna4 (interferon alpha 4): inferred by curator [TRRUST]; PMID 29087512, 16380379
- Ifnb1 (interferon beta 1, fibroblast): inferred by curator [TRRUST]; PMID 21596780, 9877175, 29087512
- Ifnl3 (interferon lambda 3): inferred by curator [TRRUST]; PMID 25355870, 29087512
- Nr1h4 (nuclear receptor subfamily 1, group H, member 4): inferred by curator [TRRUST]; PMID 23372731, 29087512
